Hs-746T
Homo sapiens, Harmonizome dataset Sanger Dependency Map Cancer Cell Line Proteomics

cell line derived from Gastric Carcinoma Metastasis (Cell Model Passports, SIDM00665)

Link: https://cellmodelpassports.sanger.ac.uk/passports/SIDM00665
Set type: cell line
Association: gene-cell line associations by differential expression of genes across cell lines
Measurement: protein expression by mass spectrometry

Higher abundance (98):
CHD1L, IFIT5, MTRF1L, SCFD1, ZNF671, HNRNPH3, FAF2, TSPYL1, VDAC2, PSAP, ANTXR2, DDX24, PROS1, DNM1, PLCH1, CD109, DIAPH2, FAM162A, BNIP1, MET, DTNA, ALDH6A1, SFXN3, AK4, MCAT,
SAMD11, BCAP29, BET1, MCU, BAZ2A, ACSL5, VN1R110P, CAV1, TFPI, HK1, ZBTB18, MOXD1, TTC9C, GLB1, OSBPL9, SLC25A13, SPTLC1, FLNC, SNX9, LYAR, SAR1A, BET1L, CISD1, GUSB, HP1BP3,
CAV2, YES1, RFFL, TMED1, CFTR, DHX8, TAF4, PTRHD1, CENPF, GLUD1, TRPS1, UBXN6, STX5, KIDINS220, FAM8A1, MECP2, RAB23, NUCB2, SRPK2, RAPGEF2, AUH, PIR, NIPSNAP3A, SMC3, CTSA,
SLC4A7, ASL, FANCI, ENPP1, MAP1S, SLC38A10, HSP90B1, ERLEC1, SGSH, CCNB1, IGF2R, UFL1, RAB11B, QPCTL, GOLGA5, C8orf82, ERVK3-1, TMED9, DHFR, ECHDC2, TMEM43, DDX50, GPD1L

Lower abundance (100):
- AARS2 (alanyl-tRNA synthetase 2, mitochondrial)
- ABCC4 (ATP binding cassette subfamily C member 4 (PEL blood group))
- ABCF3 (ATP binding cassette subfamily F member 3)
- ADGRG6 (adhesion G protein-coupled receptor G6)
- AGA (aspartylglucosaminidase)
- AIMP1 (aminoacyl tRNA synthetase complex interacting multifunctional protein 1)
- ANXA3 (annexin A3)
- APOB (apolipoprotein B)
- ARPP19 (cAMP regulated phosphoprotein 19)
- ASCC2 (activating signal cointegrator 1 complex subunit 2)
- ATG2B (autophagy related 2B)
- BRI3BP (BRI3 binding protein)
- C18orf63 (chromosome 18 open reading frame 63)
- C2CD5 (C2 calcium dependent domain containing 5)
- CAMSAP1 (calmodulin regulated spectrin associated protein 1)
- CAPN7 (calpain 7)
- CAPZA1 (capping actin protein of muscle Z-line subunit alpha 1)
- CBLL1 (Cbl proto-oncogene like 1)
- CBR4 (carbonyl reductase 4)
- CEBPZ (CCAAT enhancer binding protein zeta)
- CES2 (carboxylesterase 2)
- CHAMP1 (chromosome alignment maintaining phosphoprotein 1)
- CLN5 (CLN5 lysosomal BMP synthase)
- CLPX (caseinolytic mitochondrial matrix peptidase chaperone subunit X)
- CNOT1 (CCR4-NOT transcription complex subunit 1)
- CNOT10 (CCR4-NOT transcription complex subunit 10)
- COMMD3 (COMM domain containing 3)
- COX5A (cytochrome c oxidase subunit 5A)
- COX5B (cytochrome c oxidase subunit 5B)
- CXXC1 (CXXC finger protein 1)
- DNAAF5 (dynein axonemal assembly factor 5)
- DNAJA1 (DnaJ heat shock protein family (Hsp40) member A1)
- EIF2A (eukaryotic translation initiation factor 2A)
- ELAC2 (elaC ribonuclease Z 2)
- EXOC3 (exocyst complex component 3)
- EXOSC4 (exosome component 4)
- FASTKD5 (FASTK mitochondrial RNA regulator 5)
- FH (fumarate hydratase)
- FTL (ferritin light chain)
- GRSF1 (G-rich RNA sequence binding factor 1)
- HECTD3 (HECT domain E3 ubiquitin protein ligase 3)
- HSPH1 (heat shock protein family H (Hsp110) member 1)
- IRF3 (interferon regulatory factor 3)
- JMJD7 (jumonji domain containing 7)
- KPNA2 (karyopherin subunit alpha 2)
- LBR (lamin B receptor)
- LOC105375357
- LUC7L (LUC7 like)
- LYRM7 (LYR motif containing 7)
- MARK2 (microtubule affinity regulating kinase 2)
- MAX (MYC associated transcriptional regulator X)
- MED20 (mediator complex subunit 20)
- MKI67 (marker of proliferation Ki-67)
- MPHOSPH6 (M-phase phosphoprotein 6)
- MRPL32 (mitochondrial ribosomal protein L32)
- MTHFD2 (methylenetetrahydrofolate dehydrogenase (NADP+ dependent) 2, methenyltetrahydrofolate cyclohydrolase)
- MTIF3 (mitochondrial translational initiation factor 3)
- NAA30 (N-alpha-acetyltransferase 30, NatC catalytic subunit)
- NAAA (N-acylethanolamine acid amidase)
- NFATC2IP (nuclear factor of activated T cells 2 interacting protein)
- NOB1 (NIN1 (RPN12) binding protein 1 homolog)
- NUBP1 (NUBP iron-sulfur cluster assembly factor 1, cytosolic)
- OARD1 (O-acyl-ADP-ribose deacylase 1)
- PHF23 (PHD finger protein 23)
- PHGDH (phosphoglycerate dehydrogenase)
- PIN1 (peptidylprolyl cis/trans isomerase, NIMA-interacting 1)
- PLCD3 (phospholipase C delta 3)
- PNO1 (partner of NOB1 homolog)
- POLR1C (RNA polymerase I and III subunit C)
- POLR1D (RNA polymerase I and III subunit D)
- POLR3C (RNA polymerase III subunit C)
- PPIE (peptidylprolyl isomerase E)
- PVOP2 (Pelvic organ prolapse, susceptibility to, 2)
- QTRT1 (queuine tRNA-ribosyltransferase catalytic subunit 1)
- RACGAP1 (Rac GTPase activating protein 1)
- RANBP2 (RAN binding protein 2)
- RANGAP1 (Ran GTPase activating protein 1)
- SF3B5 (splicing factor 3b subunit 5)
- SHMT2 (serine hydroxymethyltransferase 2)
- SLC1A5 (solute carrier family 1 member 5)
- SLC39A11 (solute carrier family 39 member 11)
- SLC4A1AP (solute carrier family 4 member 1 adaptor protein)
- SLIRP (SRA stem-loop interacting RNA binding protein)
- SNX5 (sorting nexin 5)
- SPEN (spen family transcriptional repressor)
- STIM2 (stromal interaction molecule 2)
- SUZ12 (SUZ12 polycomb repressive complex 2 subunit)
- TARS2 (threonyl-tRNA synthetase 2, mitochondrial)
- TDRKH (tudor and KH domain containing)
- TFIP11 (tuftelin interacting protein 11)
- THUMPD1 (THUMP domain 1 NAT10 acetyltransferase adaptor)
- TMEM223 (transmembrane protein 223)
- TOP2A (DNA topoisomerase II alpha)
- TPP2 (tripeptidyl peptidase 2)
- TRABD (TraB domain containing)
- TRPM4 (transient receptor potential cation channel subfamily M member 4)
- TXLNA (taxilin alpha)
- UBFD1 (ubiquitin family domain containing 1)
- VPS51 (VPS51 subunit of GARP complex)
- ZC3H11A (zinc finger CCCH-type containing 11A)
